Organism: Homo sapiens
Source: Gene Ontology annotations
Aspect: biological process
Evidence codes: IDA direct assay; IEA electronic annotation; IMP mutant phenotype

Genes annotated directly (4):
- GRIA1 (glutamate ionotropic receptor AMPA type subunit 1): involved in, IEA
- IFNB1 (interferon beta 1): involved in, IEA
- PDE12 (phosphodiesterase 12): involved in, IDA PMID:15231837
- RIOK3 (RIO kinase 3): involved in, IMP PMID:24807708

Further genes annotated to more specific terms (15):
- CAMP (cathelicidin antimicrobial peptide)
- CGAS (cyclic GMP-AMP synthase)
- DHX9 (DExH-box helicase 9)
- IFIH1 (interferon induced with helicase C domain 1)
- IFIT1 (interferon induced protein with tetratricopeptide repeats 1)
- IRF3 (interferon regulatory factor 3)
- MAVS (mitochondrial antiviral signaling protein)
- MUL1 (mitochondrial E3 ubiquitin protein ligase 1)
- OAS1 (2'-5'-oligoadenylate synthetase 1)
- OAS3 (2'-5'-oligoadenylate synthetase 3)
- PQBP1 (polyglutamine binding protein 1)
- RIGI (RNA sensor RIG-I)
- STING1 (stimulator of interferon response cGAMP interactor 1)
- ZC3HAV1 (zinc finger CCCH-type containing, antiviral 1)
- ZCCHC3 (zinc finger CCHC-type containing 3)

GO term: cellular response to dsRNA
Any process that results in a change in state or activity of a cell (in terms of movement, secretion, enzyme production, gene expression, etc.) as a result of a double-stranded RNA stimulus.
Identifier: GO:0071359
Synonyms: cellular response to double-stranded RNA
Parent terms: is a response to dsRNA; is a cellular response to nitrogen compound
Child terms with annotated genes: cellular response to exogenous dsRNA (16)
